Organism: Homo sapiens
Source: Harmonizome dataset GO Biological Process Annotations 2025
Set type: biological process
Association: gene-biological process associations from curated gene annotations
Measurement: association by literature curation

Genes (52):
- ABCA2 (ATP binding cassette subfamily A member 2)
- ABCA7 (ATP binding cassette subfamily A member 7)
- ADGRF1 (adhesion G protein-coupled receptor F1)
- ADGRF5 (adhesion G protein-coupled receptor F5)
- ADIPOR1 (adiponectin receptor 1)
- ANGPTL8 (angiopoietin like 8)
- APOC1 (apolipoprotein C1)
- APOC2 (apolipoprotein C2)
- APOC3 (apolipoprotein C3)
- BBS4 (Bardet-Biedl syndrome 4)
- C1QTNF2 (C1q and TNF related 2)
- CAV1 (caveolin 1)
- CCDC3 (coiled-coil domain containing 3)
- CERS2 (ceramide synthase 2)
- CIDEB (cell death inducing DFFA like effector b)
- DISP3 (dispatched RND transporter family member 3)
- EDF1 (endothelial differentiation related factor 1)
- FGFR4 (fibroblast growth factor receptor 4)
- GNB3 (G protein subunit beta 3)
- GPS2 (G protein pathway suppressor 2)
- HNF1A (HNF1 homeobox A)
- ID2 (inhibitor of DNA binding 2)
- IL1B (interleukin 1 beta)
- IRS2 (insulin receptor substrate 2)
- LACTB (lactamase beta)
- MACROH2A1 (macroH2A.1 histone)
- MBOAT7 (membrane bound acylglycerophosphatidylinositol O-acyltransferase MBOAT7)
- MID1IP1 (MID1 interacting protein 1)
- NCOA2 (nuclear receptor coactivator 2)
- NPC2 (NPC intracellular cholesterol transporter 2)
- NR1D1 (nuclear receptor subfamily 1 group D member 1)
- NR1D2 (nuclear receptor subfamily 1 group D member 2)
- OPA3 (outer mitochondrial membrane lipid metabolism regulator OPA3)
- PANK2 (pantothenate kinase 2)
- PCK1 (phosphoenolpyruvate carboxykinase 1)
- PLCG2 (phospholipase C gamma 2)
- PLPP1 (phospholipid phosphatase 1)
- PPARA (peroxisome proliferator activated receptor alpha)
- PRKAG2 (protein kinase AMP-activated non-catalytic subunit gamma 2)
- PSAPL1 (prosaposin like 1)
- RARRES2 (retinoic acid receptor responder 2)
- RNF213 (ring finger protein 213)
- RORA (RAR related orphan receptor A)
- RORC (RAR related orphan receptor C)
- RUBCNL (rubicon like autophagy enhancer)
- SERPINA3 (serpin family A member 3)
- SFTPA2 (surfactant protein A2)
- SIRT6 (sirtuin 6)
- THRSP (thyroid hormone responsive)
- TM6SF2 (transmembrane 6 superfamily member 2)
- TREM2 (triggering receptor expressed on myeloid cells 2)
- ZFP69 (ZFP69 zinc finger protein)

Gene list: regulation of lipid metabolic process
Any process that modulates the frequency, rate or extent of the chemical reactions and pathways involving lipids. (Gene Ontology, GO_0019216)
Link: http://amigo.geneontology.org/amigo/term/GO:0019216
